Organism: Homo sapiens
Source: miEAA, miRTarBase mature

microRNAs (30):
- hsa-miR-124-3p
- hsa-miR-1287-5p
- hsa-miR-129-5p
- hsa-miR-1301-3p
- hsa-miR-134-5p
- hsa-miR-138-5p
- hsa-miR-16-5p
- hsa-miR-17-3p
- hsa-miR-204-5p
- hsa-miR-26b-5p
- hsa-miR-30a-5p
- hsa-miR-30c-5p
- hsa-miR-3135b
- hsa-miR-3148
- hsa-miR-320a-3p
- hsa-miR-3605-3p
- hsa-miR-3613-3p
- hsa-miR-378a-3p
- hsa-miR-4272
- hsa-miR-4328
- hsa-miR-4668-5p
- hsa-miR-4698
- hsa-miR-506-3p
- hsa-miR-548e-5p
- hsa-miR-5681b
- hsa-miR-6124
- hsa-miR-615-3p
- hsa-miR-8063
- hsa-miR-875-3p
- hsa-miR-9-5p

microRNA set: VIM
